Organism: Canis lupus familiaris
Source: Gene Ontology annotations
Aspect: biological process
Evidence codes: IEA electronic annotation

Genes annotated directly (1):
- KCNQ1 (potassium voltage-gated channel subfamily Q member 1): involved in, IEA

GO term: corticosterone secretion
The regulated release of corticosterone into the circulatory system. Corticosterone is a 21-carbon steroid hormone of the corticosteroid type produced in the cortex of the adrenal glands.
Identifier: GO:0035934
Parent terms: is a organic hydroxy compound transport; is a glucocorticoid secretion
